Organism: Homo sapiens
Source: Enrichr library Rare Diseases GeneRIF Gene Lists
Set type: genes associated with a disease
Resource: https://www.ncbi.nlm.nih.gov/gene/about-generif

Genes (148):
- ADA2 (adenosine deaminase 2)
- ADAM17 (ADAM metallopeptidase domain 17)
- ADIPOQ (adiponectin, C1Q and collagen domain containing)
- AIM2 (absent in melanoma 2)
- AKT1 (AKT serine/threonine kinase 1)
- APOE (apolipoprotein E)
- ARRB1 (arrestin beta 1)
- ATF3 (activating transcription factor 3)
- ATG16L1 (autophagy related 16 like 1)
- BCL3 (BCL3 transcription coactivator)
- BMP7 (bone morphogenetic protein 7)
- CAMP (cathelicidin antimicrobial peptide)
- CARD9 (caspase recruitment domain family member 9)
- CAV1 (caveolin 1)
- CCL2 (C-C motif chemokine ligand 2)
- CCL5 (C-C motif chemokine ligand 5)
- CCR6 (C-C motif chemokine receptor 6)
- CD28 (CD28 molecule)
- CD36 (CD36 molecule (CD36 blood group))
- CD40 (CD40 molecule)
- CD40LG (CD40 ligand)
- CD70 (CD70 molecule)
- CDKN1A (cyclin dependent kinase inhibitor 1A)
- CSF1 (colony stimulating factor 1)
- CSF2 (colony stimulating factor 2)
- CTNNB1 (catenin beta 1)
- CX3CL1 (C-X3-C motif chemokine ligand 1)
- CX3CR1 (C-X3-C motif chemokine receptor 1)
- CXCL1 (C-X-C motif chemokine ligand 1)
- CXCL10 (C-X-C motif chemokine ligand 10)
- CXCL12 (C-X-C motif chemokine ligand 12)
- CXCL8 (C-X-C motif chemokine ligand 8)
- CXCR4 (C-X-C motif chemokine receptor 4)
- CYP27B1 (cytochrome P450 family 27 subfamily B member 1)
- DOCK8 (dedicator of cytokinesis 8)
- EGFR (epidermal growth factor receptor)
- EPO (erythropoietin)
- EZH2 (enhancer of zeste 2 polycomb repressive complex 2 subunit)
- FLI1 (Fli-1 proto-oncogene, ETS transcription factor)
- FOXP3 (forkhead box P3)
- GDF15 (growth differentiation factor 15)
- HAMP (hepcidin antimicrobial peptide)
- HGF (hepatocyte growth factor)
- HIF1A (hypoxia inducible factor 1 subunit alpha)
- HMGB1 (high mobility group box 1)
- HMOX1 (heme oxygenase 1)
- IFIH1 (interferon induced with helicase C domain 1)
- IFNB1 (interferon beta 1)
- IFNG (interferon gamma)
- IFNGR1 (interferon gamma receptor 1)
- IL10 (interleukin 10)
- IL10RA (interleukin 10 receptor subunit alpha)
- IL12B (interleukin 12B)
- IL12RB1 (interleukin 12 receptor subunit beta 1)
- IL13 (interleukin 13)
- IL17A (interleukin 17A)
- IL18 (interleukin 18)
- IL1B (interleukin 1 beta)
- IL2 (interleukin 2)
- IL21 (interleukin 21)
- IL22 (interleukin 22)
- IL22RA2 (interleukin 22 receptor subunit alpha 2)
- IL23A (interleukin 23 subunit alpha)
- IL27 (interleukin 27)
- IL33 (interleukin 33)
- IL36RN (interleukin 36 receptor antagonist)
- IL37 (interleukin 37)
- IL6 (interleukin 6)
- IL6R (interleukin 6 receptor)
- IL7 (interleukin 7)
- IL7R (interleukin 7 receptor)
- ISG15 (ISG15 ubiquitin like modifier)
- ITPA (inosine triphosphatase)
- JAK2 (Janus kinase 2)
- LCN2 (lipocalin 2)
- LEP (leptin)
- LIF (LIF interleukin 6 family cytokine)
- MAP3K7 (mitogen-activated protein kinase kinase kinase 7)
- MAPK14 (mitogen-activated protein kinase 14)
- MAVS (mitochondrial antiviral signaling protein)
- MBL2 (mannose binding lectin 2)
- MIF (macrophage migration inhibitory factor)
- MIR146A (microRNA 146a)
- MIR155 (microRNA 155)
- MIR21 (microRNA 21)
- MIR223 (microRNA 223)
- MYD88 (MYD88 innate immune signal transduction adaptor)
- NAMPT (nicotinamide phosphoribosyltransferase)
- NFE2L2 (NFE2 like bZIP transcription factor 2)
- NFKB1 (nuclear factor kappa B subunit 1)
- NLRC4 (NLR family CARD domain containing 4)
- NLRP3 (NLR family pyrin domain containing 3)
- NOD2 (nucleotide binding oligomerization domain containing 2)
- NOTCH1 (notch receptor 1)
- NOX4 (NADPH oxidase 4)
- P2RX7 (purinergic receptor P2X 7)
- PDCD1 (programmed cell death 1)
- PPARGC1A (PPARG coactivator 1 alpha)
- PRKN (parkin RBR E3 ubiquitin protein ligase)
- PTEN (phosphatase and tensin homolog)
- PTPN11 (protein tyrosine phosphatase non-receptor type 11)
- RAC1 (Rac family small GTPase 1)
- RELA (RELA proto-oncogene, NF-kB subunit)
- RHOA (ras homolog family member A)
- RIGI (RNA sensor RIG-I)
- RIPK3 (receptor interacting serine/threonine kinase 3)
- S100A8 (S100 calcium binding protein A8)
- S100A9 (S100 calcium binding protein A9)
- SERPINA1 (serpin family A member 1)
- SH2D1A (SH2 domain containing 1A)
- SIGIRR (single Ig and TIR domain containing)
- SIRT1 (sirtuin 1)
- SMAD3 (SMAD family member 3)
- SMAD4 (SMAD family member 4)
- SMAD7 (SMAD family member 7)
- SOCS1 (suppressor of cytokine signaling 1)
- SOCS3 (suppressor of cytokine signaling 3)
- SOST (sclerostin)
- SPP1 (secreted phosphoprotein 1)
- STAT1 (signal transducer and activator of transcription 1)
- STAT3 (signal transducer and activator of transcription 3)
- STAT6 (signal transducer and activator of transcription 6)
- STK11 (serine/threonine kinase 11)
- STK4 (serine/threonine kinase 4)
- TBX21 (T-box transcription factor 21)
- TGFB1 (transforming growth factor beta 1)
- TGFBR2 (transforming growth factor beta receptor 2)
- THPO (thrombopoietin)
- TLR2 (toll like receptor 2)
- TLR3 (toll like receptor 3)
- TLR4 (toll like receptor 4)
- TLR7 (toll like receptor 7)
- TLR9 (toll like receptor 9)
- TNF (tumor necrosis factor)
- TNFAIP3 (TNF alpha induced protein 3)
- TNFRSF10A (TNF receptor superfamily member 10a)
- TNFRSF10B (TNF receptor superfamily member 10b)
- TNFSF10 (TNF superfamily member 10)
- TNFSF11 (TNF superfamily member 11)
- TP53 (tumor protein p53)
- TRAF3 (TNF receptor associated factor 3)
- TRAF6 (TNF receptor associated factor 6)
- TSLP (thymic stromal lymphopoietin)
- VDR (vitamin D receptor)
- VEGFA (vascular endothelial growth factor A)
- VTCN1 (V-set domain containing T cell activation inhibitor 1)
- WAS (WASP actin nucleation promoting factor)
- XIAP (X-linked inhibitor of apoptosis)

Gene set: Cytokine deficiency
